# kleptomania

Organism: Homo sapiens
Source: Harmonizome dataset DISEASES Text-mining Gene-Disease Association Evidence Scores
Set type: disease
Association: gene-disease associations from automated text-mining of biomedical literature
Measurement: association by text-mining

An impulse control disorder that involves the repeated impulse to steal for no great gain, when he or she has sufficient money to pay for the item and no need for what is stolen. (Human Disease Ontology, DOID_12400)

Genes (10):
- ABCB6 (ATP binding cassette subfamily B member 6 (LAN blood group))
- SLITRK1 (SLIT and NTRK like family member 1)
- HTR1A (5-hydroxytryptamine receptor 1A)
- CYP2C19 (cytochrome P450 family 2 subfamily C member 19)
- MAOA (monoamine oxidase A)
- CYP1A2 (cytochrome P450 family 1 subfamily A member 2)
- SLC6A4 (solute carrier family 6 member 4)
- TYMP (thymidine phosphorylase)
- COMT (catechol-O-methyltransferase)
- PPIG (peptidylprolyl isomerase G)
